INO80E
Homo sapiens, Harmonizome dataset Pathway Commons Protein-Protein Interactions

INO80 complex subunit E.  (NCBI Entrez Gene Database, 283899)

Link: http://www.ncbi.nlm.nih.gov/gene/283899
Set type: interacting protein
Association: protein-protein associations from low-throughput or high-throughput protein-protein interaction data
Measurement: association by data aggregation

Genes (151):
CDK2, PSMD6, PSMA4, ADRM1, RUVBL2, NGEF, PSMD8, PKNOX1, PLSCR4, S100A8, ZNF462, PARP2, RAN, ARID1A, ZNF335, EHMT1, PSMB5, ACTL6A, PTPN2, NFIA, TERF2IP, ZBTB7A, MRGBP, NFATC2, PSMB6,
MORF4L1, SRCAP, HDAC2, PSMD14, MIDEAS, SIN3B, PSMD13, PSMC3, PSMD11, PSMA6, MDC1, NRF1, PSMA5, MCRS1, PSMC4, MTCL3, PSMD1, SP3, CHRAC1, WIZ, NFRKB, ESRRA, ING3, HMGB3, TFPT,
TOPBP1, RUVBL1, CTBP1, PPP6R3, INO80C, SP1, ZNHIT1, KAT5, PSMB2, ACTR6, INO80, PSMD7, BRCA1, PSMA2, PSMA7, ZBTB7B, MTA3, VPS72, TTF2, SMARCB1, PSMD4, CKAP5, ZHX3, ARID2, PSMA3,
PSMA1, IKBKG, HMGB1, PSMC1, MBD2, MORF4L2, YEATS2, PSMC6, PSMD2, DNTTIP1, DDX39B, BTAF1, NR2F1, TFCP2L1, DMAP1, ACTR5, TFAP4, GTF2I, CLOCK, TCF3, APEX1, ZZZ3, PSMD10, EP400, USF2,
PSMC5, MDM2, EPC2, RAD23B, YY1, EAF1, SAP130, POLE2, NAV3, ERVK-19, SMARCC2, ACTR8, UBP1, TERF2, NR2F6, EPC1, NHLH1, HPF1, BRD8, MEAF6, USP14, PAAF1, PSMB3, RAD50, EHMT2,
UCHL5, TRRAP, VRK1, THYN1, YEATS4, PCNA, NFIC, UHRF2, PSMC2, PRDM16, PSMB4, PSMB1, PSMD12, CTCF, BRD7, SMARCE1, HMGB2, NR2F2, INO80B, TFCP2, CABIN1, PSMD3, TXNL1, INO80D, HDAC1,
CASTOR3P
